Organism: Saccharomyces cerevisiae S288C
Source: Alliance of Genome Resources disease annotations
Evidence codes: IEA electronic annotation

Associated genes (1):
- NOP4 (mRNA-binding ribosome biosynthesis protein NOP4): implicated via orthology, IEA based on RBM28 (Hsa), rbm-28 (Cel)

Disease: alopecia, neurologic defects, and endocrinopathy syndrome
A syndrome characterized by alopecia, neurologic defects, and endocrinopathy that has material basis in homozygous or compound heterozygous mutation in the RBM28 gene on chromosome 7q32.1.
Identifier: DOID:0112244
Synonyms: alopecia-progressive neurological defect-endocrinopathy syndrome; ANES; ANE syndrome; RBM28-related condition
Parent terms: is a autosomal recessive disease; is a intellectual disability; is a syndrome; is a endocrine system disease; is a alopecia
